Cell type: Effector memory CD8+ T cell, Undefined
Species: Homo sapiens
Database: CellMarker 2.0
Cell Ontology: CL:0000913
Papers: Single-cell transcriptomics of human T cells reveals tissue and activation signatures in health and disease. Nature communications 2019 (PMID 31624246) | Transcriptional regulatory network for the establishment of CD8 + T cell exhaustion. Experimental & molecular medicine 2021 (PMID 33627794)
Tissue: Undefined
Condition: normal

Marker genes (3):
- CCL5 (C-C motif chemokine ligand 5): experiment (PMID 31624246)
- CD44 (CD44 molecule (IN blood group)): review (PMID 33627794)
- IL7R (interleukin 7 receptor): reported as CD127; review (PMID 33627794)
